microRNA set: CGAGGAC
Species: Homo sapiens
Database: miEAA, miRBase Seed family mature

microRNAs (2):
hsa-miR-3131, hsa-miR-611
